# PMC10068447-mcr-21-1036 Table S1 suppst1.xlsx-siRNA MEK Data-Symbol 2 MAP2K7

Organism: Homo sapiens
Source: Enrichr library Rummagene kinases
Set type: gene sets mined from supplementary tables of open-access papers
Resource: https://rummagene.com/

Genes (15):
- GSK3B (glycogen synthase kinase 3 beta)
- PIK3CA (phosphatidylinositol-4,5-bisphosphate 3-kinase catalytic subunit alpha)
- ATP6V0B (ATPase H+ transporting V0 subunit b)
- MAPK3 (mitogen-activated protein kinase 3)
- TEC (tec protein tyrosine kinase)
- RPS6KA6 (ribosomal protein S6 kinase A6)
- CNKSR1 (connector enhancer of kinase suppressor of Ras 1)
- CDK13 (cyclin dependent kinase 13)
- MAPK14 (mitogen-activated protein kinase 14)
- STK17B (serine/threonine kinase 17b)
- CAMK2G (calcium/calmodulin dependent protein kinase II gamma)
- PKMYT1 (protein kinase, membrane associated tyrosine/threonine 1)
- RPS6KA5 (ribosomal protein S6 kinase A5)
- MAP3K8 (mitogen-activated protein kinase kinase kinase 8)
- WNK2 (WNK lysine deficient protein kinase 2)

Study: PMC10068447
